pentose biosynthetic process
Mus musculus, Gene Ontology annotations

The chemical reactions and pathways resulting in the formation of a pentose, any monosaccharide with a chain of five carbon atoms in the molecule.

Identifier: GO:0019322
Synonyms: pentose anabolism; pentose biosynthesis; pentose formation; pentose synthesis
Parent terms: is a pentose metabolic process; is a monosaccharide biosynthetic process
Aspect: biological process
Evidence codes: IDA direct assay; IMP mutant phenotype; ISO sequence orthology

Genes annotated directly (3):
- G6pd2 (glucose-6-phosphate dehydrogenase 2): involved in, ISO
- G6pdx (glucose-6-phosphate dehydrogenase X-linked): acts upstream of or within, IMP PMID:14757696; IMP PMID:15998684; IMP PMID:1953691; IDA PMID:7439685; 4 more | involved in, ISO
- Pgd (phosphogluconate dehydrogenase): acts upstream of or within, IDA PMID:8491670
